microRNA set: RNA degradation
Species: Homo sapiens
Database: miEAA, miRPathDB KEGG mature

microRNAs (18):
- hsa-miR-125b-5p
- hsa-miR-744-5p
- hsa-miR-3661
- hsa-miR-19a-3p
- hsa-miR-148a-3p
- hsa-miR-621
- hsa-miR-3146
- hsa-miR-8088
- hsa-miR-3158-3p
- hsa-miR-125a-5p
- hsa-miR-92a-3p
- hsa-miR-34b-5p
- hsa-miR-4645-3p
- hsa-miR-889-3p
- hsa-miR-652-5p
- hsa-miR-29a-3p
- hsa-miR-450a-5p
- hsa-miR-582-5p
